Organism: Homo sapiens
Source: Harmonizome
Chemical-gene interactions curated from literature

FOS (N-methyl-3-(bis(4'-fluorophenyl)methoxy)tropane)
BAX, BCL2, RELA (tert-butyl-2-(4,5-dihydrogen-4,4,5,5-tetramethyl-3-O-1H-imidazole-3-cationic-1-oxyl-2-pyrrolidine-1-carboxylic ester))
PARP1, TNF (ultra-high molecular weight polyethylene)
IL1B, PTGS1, PTGS2 (5,5-dimethyl-3-(3-fluorophenyl)-4-(4-methylsulfonyl)phenyl-2(5H)-furanone)
SLC5A8 (Fatty Acids, Volatile)
BAX, BCL2, CASP3, MAPK1, MAPK3, PARP1 (4-(4-bromophenyl)-2,3-dihydro-N,3-bis(3,4,5-trimethoxyphenyl)-2-oxoidmi-dazole-1-carboxamide)
CSF1 (4-cyano-N-(2-(1-cyclohexen-1-yl)-4-(1-((dimethylamino)acetyl)-4-piperidinyl)phenyl)-1H-imidazole-2-carboxamide)
ALB (Vidarabine Phosphate)
IFNG, IL12B (glutathione-C4)
HCAR2, HCAR3, MAPK1, MAPK3, SLC5A8 (Nicotinic Acids)
INSR (5'-amino-5'-deoxyadenosine)
CRP, PPARA, PPARG (mono-benzyl phthalate)
GSTA1, PPARA, PPARG (oleoyl-coenzyme A)
TYRP1 (DOPA melanin)
GSTA1, PPARA, PPARG (stearoyl-coenzyme A)
CYP1A2, CYP2C9, CYP2D6, CYP3A4 (1-(2-methyl-4-methoxyphenyl)-4-((2-hydroxyethyl)amino)-6-trifluoromethoxy-2,3-dihydropyrrolo(3,2-c)quinoline)
CAT, SOD1, SOD2 (2-(N-ethylperfluorooctanesulfonamido)ethyl alcohol)
CYP2C9, CYP3A4 (4-((4-bromophenyl)-(ethoxyimino)methyl)-1'-((2,4-dimethyl-3-pyridinyl)carbonyl)-4'-methyl-1,4'-bipiperidine N-oxide)
SLC12A2 ((2-(trimethylammonium)ethyl)methanethiosulfonate)
BAX, CASP3, GCLC, GCLM, GRIA1 (domoic acid; A L-proline derivative that is L-proline substituted by a carboxymethyl group at position 3 and a 6-carboxyhepta-2,4-dien-2-yl group at position 4. It is an analog of kainic acid and is the neurotoxin associated with the amnesic shellfish poisoning (ASP). (Chemical Entities of Biological Interest Ontology, CHEBI_34727))
AGT (alpha-cyano-4-hydroxycinnamate)
CYP2C8, HCAR2, LTB4R2, MAPK1, MAPK3 (Arachidonic Acids)
CHRNA2, CHRNB4 (crotonyl alcohol)
AKT1, CASP3, CASP9, MMP2, MMP9 (20-hydroxyeicosa-5(Z),14(Z)-dienoic acid)
CYP26A1, KRT19, KRT7 (4-oxoretinoic acid; A retinoid that consists of all-trans-retinoic acid bearing an oxo substituent at position 4 on the cyclohexenyl ring. (Chemical Entities of Biological Interest Ontology, CHEBI_80656))
AR, NR1I2, NR3C1, PPARG (tributyl phosphate)
CCL2 (Abscisic Acid)
CHRNA4, CHRNB2 (Fire Trol 934)
CAT (4-(nitroxy)butanoic acid 4-acetylaminophenyl ester)
DBH (Fusaric Acid; An aromatic carboxylic acid that has formula C10H13NO2. (Chemical Entities of Biological Interest Ontology, CHEBI_5199))

Collection: CTD Gene-Chemical Interactions
